# dynein light chain binding

Organism: Dictyostelium discoideum
Source: Gene Ontology annotations
Aspect: molecular function
Evidence codes: IBA biological aspect of ancestor

Binding to a light chain of the dynein complex.

Genes annotated directly (1):
- dicA (cytoplasmic dynein intermediate chain): enables, IBA

Identifier: GO:0045503
Parent terms: is a protein binding
